Organism: Homo sapiens
Source: Harmonizome dataset PFOCR Pathway Figure Associations 2024
Set type: pathway
Association: protein-pathway associations extracted from figures in published literature
Measurement: association by literature curation

Genes (9):
- FGF2 (fibroblast growth factor 2)
- MTOR (mechanistic target of rapamycin kinase)
- MAPK10 (mitogen-activated protein kinase 10)
- HDAC5 (histone deacetylase 5)
- PDCD4 (programmed cell death 4)
- TRAF6 (TNF receptor associated factor 6)
- BRD4 (bromodomain containing 4)
- BAX (BCL2 associated X, apoptosis regulator)
- PTEN (phosphatase and tensin homolog)

Gene list: PMC11361850__F5
Mechanism by which mesenchymal stem cells-derived exosomes (MSCs-Exos) regulates apoptosis and autophagy (Pathway Figure Optical Character Recognition, )
Study: PMC11361850
Link: https://pfocr.wikipathways.org/figures/PMC11361850__F5.html
